Compounds and their targets, DrugCentral
Organism: Torpedo californica

acetylcholine: Acetylcholine receptor subunit delta (chrnd; pKi 7.37; ion channel)
carbachol: Acetylcholine receptor subunit alpha (CHRNA1; pIC50 5.12; ion channel)
carbachol: Acetylcholine receptor subunit delta (chrnd; pKi 6.35; ion channel)
chlorpromazine: Acetylcholine receptor subunit alpha (CHRNA1; pIC50 5.89; ion channel)
choline: Acetylcholine receptor subunit delta (chrnd; pKi 4.38; ion channel)
cytisine: Acetylcholine receptor subunit alpha (CHRNA1; pIC50 5.45; ion channel)
cytisine: Acetylcholine receptor subunit delta (chrnd; pEC50 4; ion channel)
donepezil: Acetylcholinesterase (ache; pIC50 8.24; enzyme)
eseridine: Acetylcholinesterase (ache; pIC50 5.76; enzyme)
etomidate: Acetylcholine receptor subunit delta (chrnd; pIC50 4.3; ion channel)
fluostigmine: Acetylcholinesterase (ache; pKd 4.15; enzyme)
galantamine: Acetylcholinesterase (ache; pIC50 6.44; enzyme)
gallamine: Acetylcholinesterase (ache; pKi 4.82; enzyme)
hexamethonium: Acetylcholine receptor (CHRNA1|CHRNB1|CHRNG|chrnd; pKd 5.74; ion channel)
irinotecan: Acetylcholinesterase (ache; pKi 7.58; enzyme)
ketamine: Acetylcholine receptor subunit alpha (CHRNA1; pIC50 5.31; ion channel)
mecamylamine: Acetylcholine receptor subunit alpha (CHRNA1; pIC50 6.22; ion channel)
mefenamic acid: Acetylcholinesterase (ache; pIC50 5.21; enzyme)
neostigmine: Acetylcholinesterase (ache; pIC50 8.34; enzyme)
nicotine: Acetylcholine receptor (CHRNA1|CHRNB1|CHRNG|chrnd; pKi 5.2; ion channel)
nicotine: Acetylcholine receptor subunit alpha (CHRNA1; pIC50 4.64; ion channel)
nicotine: Acetylcholine receptor subunit delta (chrnd; pKi 9; ion channel)
phencyclidine: Acetylcholine receptor subunit alpha (CHRNA1; pIC50 6.66; ion channel)
physostigmine: Acetylcholinesterase (ache; pIC50 7.96; enzyme)
pyridostigmine: Acetylcholinesterase (ache; pIC50 7.09; enzyme)
tacrine: Acetylcholinesterase (ache; pKi 7.4; enzyme)
trimetaphan: Acetylcholine receptor subunit alpha (CHRNA1; pIC50 5.15; ion channel)
tubocurarine: Acetylcholine receptor subunit alpha (CHRNA1; pIC50 5.22; ion channel)
varenicline: Acetylcholine receptor (CHRNA1|CHRNB1|CHRNG|chrnd; pKi 5.45; ion channel)
